DDX54 (DEAD-box helicase 54)
Homo sapiens, RegNetwork

Targets (4):
NR3C1, ESR2, ESR1, PGR
